# bilirubin metabolic disorder

Organism: Saccharomyces cerevisiae S288C
Source: Alliance of Genome Resources disease annotations
Evidence codes: IEA electronic annotation

An inherited metabolic disorder that involves elevated levels of bilirubin resulting from disruption of bilirubin metabolism.

Associated genes (7):
- BPT1 (ATP-binding cassette bilirubin transporter BPT1): marker via orthology, IEA based on Abcc2 (Rno), Abcc3 (Rno) | implicated via orthology, IEA based on Abcc2 (Rno)
- HEM1 (5-aminolevulinate synthase): marker via orthology, IEA based on Alas2 (Rno)
- HMX1 (Hmx1p): implicated via orthology, IEA based on Hmox1 (Rno)
- SOD2 (superoxide dismutase SOD2): implicated via orthology, IEA based on SOD2 (Hsa)
- YCF1 (ATP-binding cassette glutathione S-conjugate transporter YCF1): implicated via orthology, IEA based on ABCC2 (Hsa), Abcc2 (Rno) | marker via orthology, IEA based on Abcc2 (Rno), Abcc3 (Rno)
- HEM3 (hydroxymethylbilane synthase): marker via orthology, IEA based on Hmbs (Rno)
- ZWF1 (glucose-6-phosphate dehydrogenase): implicated via orthology, IEA based on G6PD (Hsa)

Further genes annotated to more specific terms (6):
POL30 VPS33 ALT1 ALT2 BOR1 ABF2

Identifier: DOID:2741
Synonyms: bilirubinemia; bilirubinemias; hyperbilirubinaemia; hyperbilirubinemia; hyperbilirubinemias
Parent terms: is a inherited metabolic disorder; is a Pathologic Processes
Child terms with annotated genes: Neonatal Hyperbilirubinemia (3); Jaundice (6); Hereditary Hyperbilirubinemia (2)
